# Melanoma A-375 BTO:0002806 4hrs 15cm

Organism: Homo sapiens
Source: Enrichr library ProteomicsDB 2020
Set type: proteins with high abundance in a cell line or tissue by mass spectrometry
Resource: https://www.proteomicsdb.org/

Genes (174):
PRDX6 BANF1 YIPF2 ACTR1A EPN1 UBXN1 SLC26A2 RPLP2 GTF2IRD1 TNRC18 RPLP1 SPRY4 MAGEA4 CBFA2T2 ATOX1 COASY PYGB SDF2 LARP6 TPI1 PCBP1 TTC21B TUBB ALDOC DPY30
SIK2 TOMM22 ITGB8 BARD1 VPS37B HSP90AB2P RUVBL1 PPP1CC STRA6 HIBADH MPI ADAT1 MOCOS CDC37 PRKCSH IMPDH2 UGGT2 PRAF2 PTPA INPP5F RGL2 RPLP0 UBE2N TBX3 NDEL1
ARHGEF40 TRPT1 TRERF1 SOX10 TPCN1 SREBF2 PSAP IL13RA2 NAB2 CA5B TMEM33 MTAP GSN WWTR1 MANSC1 SENP6 MTX3 POLI EPC1 URM1 PDLIM3 MAPK1IP1L PCBP2 ALDH1A3 POFUT1
DYNLL1 PGLS S100A6 BTF3 SNRPE CARHSP1 RPS13 BCL7B MCFD2 RPL4 STARD13 NAXE HNRNPK AHDC1 REST GAPDH PDIA6 ELAVL1 CRTC1 NHSL1 LSM5 SPATS2L KDM6A RPSA CSPP1
HNRNPM PXN PHF12 GEMIN7 PAFAH1B2 ARHGAP39 STOML2 UBQLN4 LYST TWF2 ANXA1 BRIX1 PHF21A SRSF2 S100A1 LMTK2 QDPR TOMM6 PHC2 NOL3 FKBP10 EVI5 PCMT1 BCOR ERO1B
PPP2R1A UBQLN1 LATS1 KCNN4 CAPS LSM3 PGK1 VIM RTN4 USP40 NPM1 AMACR SNX14 SH3BGRL3 NES LOXL4 AMOTL1 SHROOM3 CDC42EP3 PGAM1 FAAP100 SOD3 UBA1 ILF2 U2AF2
SF1 ZBTB2 S100A10 CASZ1 BCCIP SOD1 NAP1L1 HSBP1 PLXNA2 FBXO11 POLK TBL1X PRPF19 C1QBP TNRC6C S100B VAMP3 MTPN EIF4EBP1 FCER1G CFL1 FLII GCSH VPS37C
